Transcription factor: Myf6 (myogenic factor 6)
Species: Mus musculus
Database: TFLink, small-scale evidence

Targets (8):
- Ampd1 (adenosine monophosphate deaminase 1): inferred by curator [TRRUST]; PMID 29087512, 26101156
- Ccnd3 (cyclin D3): inferred by curator [TRRUST]; PMID 12105204, 29087512
- Cdkn1a (cyclin dependent kinase inhibitor 1A): inferred by curator [TRRUST]; PMID 12105204, 29087512
- Des (desmin): inferred by curator [TRRUST]; PMID 8062833, 29087512
- Myog (myogenin): inferred by curator [TRRUST]; PMID 1659574, 29087512
- Rb1 (RB transcriptional corepressor 1): inferred by curator [TRRUST]; PMID 12105204, 29087512
- Reck (reversion-inducing-cysteine-rich protein with kazal motifs): inferred by curator [TRRUST]; PMID 16007210, 29087512
- Trp73 (transformation related protein 73): inferred by curator [TRRUST]; PMID 16007124, 29087512
